neurodevelopmental disorder with or without autism or seizures
Rattus norvegicus, Rat Genome Database disease ontology annotations

An autosomal dominant intellectual developmental disorder characterized by global developmental delay apparent in infancy, impaired intellectual development, and speech delay. Some patients develop seizures, and may show regression after onset of seizures that has material basis in heterozygous mutation in the CUL3 gene on chromosome 2q36.

Identifier: DOID:0061147
Synonyms: NEDAUS
Parent terms: is a autosomal dominant intellectual developmental disorder; is a syndrome
Evidence codes: ISO sequence orthology

Genes annotated directly (2):
- Col5a1 (collagen type V alpha 1 chain): ISO from ClinVar PMID:25741868
- Cul3 (cullin 3): ISO from OMIM; ISO from ClinVar PMID:17576681
